Organism: Mus musculus
Source: Gene Ontology annotations
Aspect: molecular function
Evidence codes: IBA biological aspect of ancestor; IEA electronic annotation; ISO sequence orthology; ISS sequence or structural similarity

Genes annotated directly (1):
- Nudt18 (nudix hydrolase 18): enables, ISS; IBA; IEA; ISO

GO term: 8-oxo-GDP phosphatase activity
Catalysis of the reaction 8-oxo-GDP + H2O = 8-oxo-GMP + phosphate.
Identifier: GO:0044716
Parent terms: is a nucleoside diphosphate phosphatase activity
